# Achondroplasia

Organism: Homo sapiens
Source: DisGeNET, all sources
Class: Congenital Abnormality

Score 0.3 or more (1):
FGFR3

Score 0.1 to 0.3 (3):
NPR2, PTHLH, SPRED2

Score below 0.1, mostly text-mined (42):
GH1 NPPC CNP FGF1 PTH FGF2 SHOX PTRH1 ACAN AGT CCND1 BCL2 CAV1 COL2A1 COL10A1 CYP2C19 DCN EDN3 EPHB2 EVC FGFR2 GRB10 IGF1 IGHD IL17A
MSX1 POU1F1 MAPK1 MAPK3 SLC20A1 SNAI1 STAT1 STAT5A STAT5B TNF TP63 HDAC6 LEMD3 IL36RN ARID1B IFT20 NLRP3

UMLS: C0001080
